myofibril (GO:0030016)
Caenorhabditis elegans, WormEnrichr library GO Cellular Component AutoRIF

Set type: genes linked to the term through PubMed papers that mention both

Genes (44):
- act-2 (Actin-2)
- aip-1 (AN1-type domain-containing protein)
- atn-1 (Alpha-actinin, sarcomeric)
- C46G7.2 (uncharacterized protein)
- cpna-1 (Copine family protein 1)
- csn-5 (COP9 signalosome complex subunit 5)
- csn-6 (COP9 signalosome complex subunit 6)
- cyk-1 (WAPL domain-containing protein)
- daf-16 (Forkhead box protein O)
- dbn-1 (DreBriN 1/DreBriN-like (where Drebrin is from Developmentally REgulated BRaIN protein) family homolog)
- dre-1 (F-box domain-containing protein;F-box protein dre-1)
- egl-15 (Myoblast growth factor receptor egl-15;receptor protein-tyrosine kinase)
- emr-1 (Emerin homolog 1)
- fhod-1 (FH1/FH2 domain-containing protein 3;FH1/FH2 domain-containing protein 3-like;Formin HOmology Domain)
- igdb-2 (Ig-like and fibronectin type-III domain-containing protein 2)
- lem-2 (LEM protein 2)
- lim-9 (LIM domain protein;LIM zinc-binding domain-containing protein;Protein espinas)
- mel-26 (Protein maternal effect lethal 26;Protein roadkill)
- mup-2 (Troponin T)
- myo-3 (Myosin-3)
- pat-10 (EF-hand domain-containing protein)
- pat-6 (Paralyzed arrest at two-fold protein 6)
- pxl-1 (Paxillin homolog 1)
- sax-7 (Fibronectin type-III domain-containing protein;Neuroglian)
- scpl-1 (CTD small phosphatase-like protein 1)
- stn-2 (PDZ domain-containing protein)
- T03G6.3 (Ectonucleotide pyrophosphatase/phosphodiesterase family member 6)
- ttn-1 (Ig-like domain-containing protein;Titin;Titin homolog)
- unc-15 (Paramyosin)
- unc-22 (Twitchin;non-specific serine/threonine protein kinase)
- unc-23 (BAG domain-containing protein)
- unc-27 (Troponin I 2)
- unc-44 (AO66 ankyrin;Ankyrin-2;Trans-sialidase;UNC-44;ZU5 domain-containing protein)
- unc-52 (Basement membrane proteoglycan;Basement membrane-specific heparan sulfate proteoglycan core protein;Ig-like domain-containing protein)
- unc-54 (Myosin-4)
- unc-60 (Actin-depolymerizing factor 2)
- unc-68 (Ryanodine receptor)
- unc-70 (Spectrin beta chain)
- unc-78 (Actin-interacting protein 1)
- unc-87 (Protein unc-87)
- unc-96 (CRE-UNC-96 protein)
- unc-97 (LIM domain-containing protein unc-97)
- unc-98 (Zinc finger protein unc-98)
- vab-10 (Calponin-homology (CH) domain-containing protein;GAR domain-containing protein;Microtubule-actin cross-linking factor 1;Nesprin-1;Spectrin beta chain)
